GO term: apical cortex
Species: Sus scrofa
Database: Gene Ontology annotations
Description: The region that lies just beneath the plasma membrane on the apical edge of a cell.
Identifier: GO:0045179
Parent terms: is a cell cortex region
Child terms with annotated genes: raps-insc complex (2)
Aspect: cellular component
Evidence codes: IBA biological aspect of ancestor; IEA electronic annotation

Genes annotated directly (4):
- INSC (INSC spindle orientation adaptor protein): is active in, IBA
- MYO5B (myosin VB): located in, IEA
- SAPCD2 (suppressor APC domain containing 2): located in, IEA
- SPTBN5 (spectrin beta, non-erythrocytic 5): located in, IEA

Further genes annotated to more specific terms (1):
- GPSM2 (G protein signaling modulator 2)
